Organism: Drosophila melanogaster
Source: Alliance of Genome Resources curated wild-type expression

Genes expressed here (5):
- bab2 (bric a brac 2): (prepupal stage P3, immunohistochemistry) PMID:23197370
- bib (big brain): (prepupal stage P4, in situ reporter) PMID:21527259
- dac (dachshund): (prepupal stage P3, immunohistochemistry) PMID:23197370
- fru (fruitless): (adult stage, in situ reporter) PMID:15211467
- smid (smallminded): (adult stage, in situ reporter) PMID:8788252

Further genes annotated to more specific terms (11):
CheA29a, Gr64e, Ir56d, CheB42a, Gr5a, Gr64f, dsx, Gr61a, Ir76b, Gr64c, Ir56b

Structure: tarsal segment 2
Second most proximal tarsal segment of the adult leg.
Identifier: FBbt:00004649
Synonyms: second segment of the tarsus; second tarsal segment
Parent terms: is a tarsal segment
Child terms with annotated genes: prothoracic tarsal segment 2 (10); mesothoracic tarsal segment 2 (1); metathoracic tarsal segment 2 (1)
